GO term: tRNA 4-demethylwyosine alpha-amino-alpha-carboxypropyltransferase activity
Species: Macaca mulatta
Database: Gene Ontology annotations
Description: Catalysis of the reaction: S-adenosyl-L-methionine + 4-demethylwyosine37 in tRNAPhe = 5'-S-methyl-5'-thioadenosine + H+ + 7-[(3S)-3-amino-3-carboxypropyl]-4-demethylwyosine37 in tRNAPhe.
Identifier: GO:0102522
Parent terms: is a transferase activity, transferring alkyl or aryl (other than methyl) groups; is a catalytic activity, acting on a tRNA
Aspect: molecular function
Evidence codes: IEA electronic annotation

Genes annotated directly (1):
- TYW2 (tRNA wybutosine-synthesizing protein 2): enables, IEA
